Disease: hydrolethalus syndrome
Species: Homo sapiens
Database: Rat Genome Database disease ontology annotations
Description: A syndrome characterized by multiple fetal developmental defects including polydactyly and central nervous system malformations that results from a single amino acid mutation of D211G of the HYLS1 gene which plays a central role in cilia formation.
Identifier: DOID:0050779
Synonyms: Salonen-Herva-Norio syndrome
Parent terms: is a autosomal recessive disease; is a hydrocephalus; is a polydactyly; is a congenital heart disease; is a syndrome; is a Congenital Hand Deformities
Child terms with annotated genes: hydrolethalus syndrome 1 (2); hydrolethalus syndrome 2 (1)
Evidence codes: EXP inferred from experiment; ISS sequence or structural similarity

Genes annotated directly (1):
- KIF7 (kinesin family member 7): EXP from CTD PMID:21552264; ISS from MouseDO

Further genes annotated to more specific terms (1):
- HYLS1 (HYLS1 centriolar and ciliogenesis associated)
